Factor: WAPL (WAPL cohesin release factor)
Species: Homo sapiens
Database: ChIP-Atlas target genes
Method: ChIP-seq peaks within 1 kb of the transcription start site, averaged over public experiments; at most 1,000 genes are listed

Genes ranked by mean peak score (1000):
COMTD1 GRIN2A ARRDC2 GRIK4 MTRNR2L8 DENR POLR2J2 FAAP20 MGAT5B SLC12A9 DUSP13B GRM4 MAP4K5 ATL1 CCDC83 SCNN1G AHCY UPK2 SEMA3B PPP1R3B COL1A1 MRPL39 ANKRD36B GSE1 B9D1
EPHB3 BCAS4 KCNIP2 DACT3 PTK6 MARCHF7 AP4E1 SCAI CDK12 SCRN2 AHCYL1 AIPL1 TMEM82 RAD52 GPRC5B CARMIL2 ACBD4 TLCD1 PLCB1 PTPRE ERCC6L2 EPHA4 UBE2I PPARD PDGFRA
KCNH1 PAFAH2 EFHD1 NEDD4L SH3RF3 PPP4R3B RAI1 EGR2 COXFA4L3 MTRNR2L2 SPATC1L CPNE7 FABP6 AHCYL2 TRAPPC3 QRICH1 DNAAF2 KDM3B CCR7 PBLD HNRNPH3 SOCS3 RAC3 MAML2 AP5B1
SIK2 ARF3 SNRPE RPEL1 MED23 ABTB2 MAF1 KAT5 ZNF24 ATP1B3 ANKRD2 ANKRD39 STAG1 ECHS1 MOV10L1 TMEM18 STIM1 GPR137 CHCT1 CDC20B ORC2 NBN ANKRD36 PGLS SEPTIN9
RHOC MGA DBP TCF7L2 TBC1D17 C1S ANKRD36C AKT1S1 ADRA1B TSLIG3C WDR38 CRELD1 ZNF140 PHIP CPNE5 CIMIP5 MYEF2 EIF5 CTXN2 ASNSD1 ASDURF TSEN54 TMCC2 CASKIN2 TIGD5
EEF1D DNAJB1 ARID4A ZNF518A TPR ODR4 SNRNP70 ACTL10 NOG RNPS1 LCMT2 MAPDA ZBTB11 KIF1B DTWD2 NOAZFP RNF187 NUDT8 TTC39A SP2 GABRB1 SAMD1 MTF1 UBE2Q1 MRTO4
EMC1 DUS3L YJU2 SETD1A COX18 BTBD10 CACTIN TARDBP SPOCK1 SAP130 SRSF1 MSL2 ZNF335 PKN2 PIGW OR2L13 MYO19 ODF2 ZDHHC6 VTI1A TMEM254 RNF7 DORIP1 RPP38 RWDD3
NFAM1 SNRPD3 HACL2 GUCD1 ARGLU1 ATG16L1 RIMKLB DMAC1 CNBP BZW1 SLF2 SURF4 SCAF8 MMS22L EPHB1 WDR4 SELL SEH1L PDS5A SLC35E4 RGPD8 RGPD5 LANCL2 CDK17 RBL1
PINX1 LRP2BP ANKRD37 THAP4 ATG4B G3BP2 ATP2C1 AKAP12 POLR3B PEMT MAPK14 PIGO NRL HAGH FAHD1 ETFA DCAF11 ASXL1 HNRNPU SLC25A11 RNF167 ITPRID2 GPN3 FAM216A C15orf61
BAD SFSWAP PDE5A LAMP1 CDH24 C9orf40 BAG6 SETD5 LYRM4 FARS2 EXT2 CCDC88C C1orf174 ARL2 TIMM44 GATAD1 ZMPSTE24 TBCD RAB43 CCDC85A SLC22A4 INO80 ARFGAP2 SFMBT1 RPL35A
DRC9 CCDC71L USP30 RBL2 POLR2J3 MIS12 DERL2 TMBIM6 RBCK1 PRPF40A MRPL38 MOB3B GADD45B DTX2 DOP1A DCUN1D5 CRACR2A ATL2 ARL6IP6 RPL9 RCOR1 PCBD2 LIAS EIF2S1 ATP6V1D
ASXL2 ANKFY1 PPP1R7 PIK3CA PASK NAF1 MCM9 INKA1 FAM133B ZNF33A TRAF6 SLC30A1 RAG1 DDX21 SLC35E2B RIF1 PRKAG2 PRELID3B NOC3L FOXJ3 ARTN ISOC1 HERC4 COA6 BORCS7
TMEM160 PPIA HNRNPH1 COMMD1 CCT4 ATL3 ZNF780A SRSF6 PGBD2 PGAP2 MFAP3 FNBP4 FAM114A2 EIF4EBP1 CSE1L CDC37 ZSWIM9 YWHAG TOMM40 TIMM13 PRCC PPP2R5C NME2 LIG1 KANSL1
WDR36 RPS26 RHBDD3 LDHB EWSR1 EEF1AKMT1 ZNF785 TCAIM RET PTBP1 KIF2A KANSL2 GINS3 ZKSCAN2 STX4 SMIM10L1 PRR14 PRH1-TAS2R14 OMA1 NUDT3 DAB1 BASP1 WDR5 SKIL MTIF3
METAP1 DENND6B CLPP BRAF ZBTB14 SAMD4B PTCD3 POLR1A MTMR3 KPNA2 COL1A2 CBFB CALM1 ANKRD12 XXYLT1 TEX2 STXBP4 DCAF4 CYP51A1 COX11 CD164 ZNF638 STX17 GMPS FAM161A
EIF1AD CDKN2B CACUL1 C12orf42 BANF1 TRAPPC8 PSMC4 POLQ ING2 DRAP1 DNPEP COG2 C11orf68 ZNF75A ZNF668 ZNF646 TIGD7 TEDC1 SLC2A4 SELENOH PSMA1 KPNA4 DNMT3A CCNT2 ARL1
TRUB2 TMEM181 PSMC3 NTAQ1 COQ4 SNX17 SEPSECS RPL26 PCBP2 MRO MAZ EIF2B4 CSNK1D CMTM7 CHPF ZNF322 TARS3 TAF5 SVIP STAU2 PPWD1 PPP4R2 MTERF1 IFNAR1 CENPK
SOX6 ROR1 RMDN1 PIP4K2B MRPL21 IGHMBP2 CBLL1 C11orf58 ACYP2 ZNF142 TMEM68 TMC7 TGS1 SOCS5 RNF32 REST RBM22 PRR12 POGLUT2 PFKFB3 NREP MVK MCM7 ESR2 COG3
BIVM BCS1L APOB AP4M1 UBE2L3 RAD51AP1 RAB28 C1QTNF6 FERRY3 ACAP2 VPS18 VAMP4 UHMK1 TRIP12 PHF19 PARM1 LENG8 KDM3A HNRNPM FBXO36 ERF CAMK2D TPD52L2 PDIA5 NELFA
LINGO1 L3HYPDH KIAA0232 JKAMP INTS6 CCNH BRWD1 ZSCAN5A ZMYND12 TIMM21 SPAG1 RPS8 PPCS NTM MED17 MAP3K5 HERC5 GTF3C4 FBXO15 DDX31 CCDC30 TSLIG1 YARS2 TOR2A SRSF5
RNF4 RBBP4 PPP2R5B POU2F2 PIAS1 PCID2 NOTCH2NLA NOL8 MRPL40 MIB2 LPIN3 ING5 HIRA FYCO1 CUL4A CENPP BDP1 AP1AR ZNF407 VRK1 TMBIM4 TM9SF1 SLC35A3 RPS15 RPL7
RDH10 PRADC1 PPM1D PPARGC1B PER2 NR6A1 NDUFB2 LRRC58 DYNLL1 CTSO CCT7 BNIP1 ATP2A2 USP37 SNRPB SMG5 PPP2CA LRRC56 LRIG2 KIAA1586 HRAS FEM1A CYCS CNOT9 CNOT2
CNNM2 CAST CASC3 CARMIL1 ABCB8 ZMYND11 ZBTB40 SRGAP1 SLC3A2 SAFB2 SAFB POLR3H PLAG1 PFKP NXT1 NUP58 NDUFAB1 MTR KMT2B HSPA4 HSP90AA1 GORASP2 GABPA DNAJB12 DHX15
DDX5 COQ10B CHCHD7 CEP70 C6orf136 ATP5PF ADGRL1 YY1AP1 NTRK1 MAFA INSRR DAP3 CMTR2 CEBPD C12orf57 ASH1L VDAC2 UBXN8 TSN PNO1 NFE2L2 MTHFD2 MON2 INTS2 INSIG1
IMMP2L HECTD1 FBXL19 EEF1AKMT4-ECE2 EEF1AKMT4 CCNF ALG3 ABCC5 ZNF460 YBX3 TRIP11 TGFB3 TFPT SRPRB SLC35F5 PRPF38B PRPF31 PNPLA6 PIGF NOTUM INCENP CTDP1 CRIPT COPS3 C14orf119
ATG10 ACIN1 TRRAP TMCC1 SRP72 RWDD1 RIOK2 NOC2L MINPP1 MCCC1 KLHL17 USP42 TTC33 TMEM192 TMEM168 TBC1D31 TASOR SUPT20H STK17A SLC26A6 RANGAP1 PTBP2 PRPF4 OBI1 NUP188
NPM1 NHEJ1 NDUFS7 MIS18BP1 ISY1-RAB43 ISY1 ELOB DOLK CHKB CHCHD3 CFAP298-TCP10L CFAP298 CDC26 ZSWIM3 RASGRP1 PCIF1 METTL26 LONP1 LIG3 ELP6 DYNC2I2 DHRS7 CATSPERD ACOT8 ZDHHC20
TEF SNRPF SLC25A30 RPTOR RMI1 POLR3E PDRG1 NOP16 NFKBIL1 LUC7L2 LSM5 HYLS1 HNRNPK HNRNPA3 HIGD2A FAM117B ERBIN CYP4V2 C15orf40 AVL9 ATP6V1G2 TRAPPC2L SENP3 SECISBP2L RTRAF
PRRC1 PEBP1 MRFAP1 SLC33A2 MAPKAPK3 LPCAT4 KTI12 KDELR1 KCNJ2 INKA2 HPS3 HOXC5 GPHRB GALNS FEZ2 EID1 EGR1 DDX20 CEACAM1 CCNI ALKBH3 BLTP3A UBE2D1 TRIM44 TBC1D12
TAX1BP3 STMN1 STK35 SIX5 SIRT5 RNLS LZTR1 FRAT2 ETNK1 EMC6 EFNB2 DAPK1 CCNA2 BLOC1S6 UBE3B TSFM TMEM80 SLC35B1 POLR3F POLR2J MSH6 MAX LYST KIFBP IRF2
HDHD5 H2AX DZANK1 DOLPP1 DEAF1 YTHDF2 UBTD2 TOE1 SRSF11 SECISBP2 RNF6 NEU1 NAT10 MUTYH MAN2C1 LSM11 KIF1C INCA1 HSPH1 HK2 GPSM2 GOLGA3 FANCG FANCF DIS3L2
CYB5R4 CNEP1R1 CDC42EP2 DNAAF8 ANKS3 USP35 TSPYL1 TSNAXIP1 TRIM23 TRAPPC13 SUOX SNRNP35 SHLD3 SERP1 SDCBP RPAIN RANBP10 NUP88 NOCT MAT2A KLHL8 KCTD21 INPP5K IKZF5 HGS
FLVCR2 EIF2A DYNLT1 DSE DIPK2A DIMT1 CDC25A CAPRIN1 ARL16 ADPGK ADIPOR2 ACADSB ZMYM2 VPS26B SERTAD1 RBM4B PSMG2 PSMD7 PGPEP1 PAFAH1B1 NCAPD3 MRPS30 MND1 FNIP1 DDX59
CEP76 CEP43 TSLIG2 ZNF444 ZFAND3 UBQLN4 TYSND1 TSC1 STAT6 SNX18 SNX13 SMARCE1 RUVBL1 RPS11 RNF34 RBM12B PPP1R3E PHF3 PDHX NOM1 MTFR1 MRM1 MFF LAMTOR2 HSP90AB1
GTF2H5 GLE1 GFI1B FRA10AC1 SACK1D EIF3D EEFSEC CNPY3 CALM2 ATP5MG APIP ANKRD31 ZSCAN32 ZNF664-RFLNA ZNF664 ZNF200 ZNF174 WDR18 VPS16 TMEM41A TMEM222 THRAP3 TCERG1 SSH2 RPP40
RGL2 PCED1A MYCBP MED10 INTS4 HINT1 QTMAN GOLGA1 FAF1 DPH1 CNOT3 CLOCK CCDC92 AGO2 ZNF800 ZNF799 ZNF655 ZNF248 ZDHHC8 UPF2 TMEM260 TMCO1 RASGRP2 PSME3 POMZP3
PIK3R1 NDUFB1 NCKIPSD LINS1 DDX39A CSDE1 CPSF2 CHD1L CDK8 CCDC42 ATXN2L ASB7 ALMS1 UBXN4 IFT70B TLK2 STARD10 SPATA2L SETBP1 SDHAF1 RGPD6 POMK ICA1L HNRNPDL HDAC4
EIF4B DYNC1I2 ARMC12 ARMC1 ABCA3 ZFC3H1 TSR1 TP53RK TMED9 THAP2 SMG1 SLX1B SLX1A SKA3 SGSM2 RELA RCOR3 RBM12 RAB4B PUM1 PPARA POP7 PLAUR NLRX1 MTHFD1L
MRPL57 HNRNPUL1 GUCY1B1 GTF2IRD2B FH DNAJC10 CPNE1 CEP85 BOLA2B BOLA2 ASCL5 ASCC3 ZNF473 ZNF384 XPO1 VRK3 TOMM6 TIGD2 THNSL1 TDRD7 SPAST SLC9B2 RPS14 RPF1 RBM48
RAB40C PRORP PRMT6 PPP2R3C POLR1B PEX1 PANX1 OGFOD2 NDUFC1 NAA15 MRPS26 MORC3 KPNA3 JAGN1 EPC1 DDX11 CLK1 CEP350 CCDC59 BATF3 ARHGAP22 ZNF670 ZCCHC10 WDR45B VPS26A
